Term: ICD10:I519
Species: Homo sapiens
Database: DISEASES (Jensen lab), knowledge channel; confidence from 1 to 5

Genes annotated directly (2):
- NPPA (natriuretic peptide A): confidence 4, AmyCo; UniProtKB-KW | confidence 5, MedlinePlus
- TTR (transthyretin): confidence 4, AmyCo | confidence 5, MedlinePlus

Genes annotated directly: confidence 4, UniProtKB-KW (59):
AARS2, ACADVL, AGK, ALPK3, BRAF, CAP2, CDH2, CITED2, CORIN, CRYAB, DNAJC19, EMD, EYA4, FHOD3, FKRP, FKTN, FNIP1, GATA4, GATA6, GATAD1, GET3, GRM7, GTPBP3, KIF20A, KLHL24,
KRAS, LAMA4, MAP2K1, MAP2K2, MT-ATP6, MT-ATP8, MT-CYB, MTO1, MYLK2, MYO6, MYPN, NDUFB11, OPA1, PPCS, PPP1R13L, PSEN1, PSEN2, RAF1, RNF220, RRAGC, RRAGD, SCO2, SDHA, SGCD, SHMT2,
SLC25A4, SLC6A6, TBX5, TLL1, TMPO, TSFM, VEZF1, ZFHX3, ZFPM2

Genes annotated directly: confidence 5, MedlinePlus | confidence 4, UniProtKB-KW (78):
ABCC9 ACTC1 ACTN2 AKAP9 ANK2 BAG3 BAG5 CACNA1C CACNB2 CALM1 CALM2 CALM3 CALR3 CAV3 CSRP3 CTNNA3 DES DMD DSC2 DSG2 DSP DTNA FLII FLNC GJA5
GPD1L HCN4 JPH2 JUP KCNA5 KCND3 KCNE1 KCNE2 KCNE3 KCNH2 KCNJ2 KCNJ5 KCNQ1 LDB3 LMNA LMOD2 MIB1 MYBPC3 MYH6 MYH7 MYL2 MYL3 MYL4 MYOZ2 MYZAP
NEXN NKX2-5 NUP155 PKP2 PLN PRDM16 PRKAG2 RBM20 RPL3L RYR2 SCN1B SCN2B SCN3B SCN4B SCN5A SNTA1 TAFAZZIN TBX20 TCAP TGFB3 TMEM43 TNNC1 TNNI3 TNNI3K TNNT2
TPM1 TTN VCL

Genes annotated directly: confidence 5, MedlinePlus (24):
- ACVRL1 (activin A receptor like type 1)
- BMPR1B (bone morphogenetic protein receptor type 1B)
- BMPR2 (bone morphogenetic protein receptor type 2)
- CACNA2D1 (calcium voltage-gated channel auxiliary subunit alpha2delta 1)
- CASQ2 (calsequestrin 2)
- CAV1 (caveolin 1)
- CBLN2 (cerebellin 2 precursor)
- EIF2AK4 (eukaryotic translation initiation factor 2 alpha kinase 4)
- ELN (elastin)
- ENG (endoglin)
- FLNA (filamin A)
- KCNE5 (potassium voltage-gated channel subfamily E regulatory subunit 5)
- KCNJ8 (potassium inwardly rectifying channel subfamily J member 8)
- KCNK3 (potassium two pore domain channel subfamily K member 3)
- MYLK3 (myosin light chain kinase 3)
- NRAP (nebulin related anchoring protein)
- PLEKHM2 (pleckstrin homology and RUN domain containing M2)
- PPA2 (inorganic pyrophosphatase 2)
- RANGRF (RAN guanine nucleotide release factor)
- SLMAP (sarcolemma associated protein)
- SMAD9 (SMAD family member 9)
- TECRL (trans-2,3-enoyl-CoA reductase like)
- TFAP2B (transcription factor AP-2 beta)
- TRPM4 (transient receptor potential cation channel subfamily M member 4)
